Scaly Skin MP:0001192
Mus musculus, Enrichr library MGI Mammalian Phenotype Level 4 2024

Set type: genes associated with a phenotype
Resource: http://www.informatics.jax.org/

Genes (49):
- Abca12 (ATP-binding cassette, sub-family A member 12)
- Acer1 (alkaline ceramidase 1)
- Ahr (aryl-hydrocarbon receptor)
- Alox12b (arachidonate 12-lipoxygenase, 12R type)
- Atf6b (activating transcription factor 6 beta)
- Blmh (bleomycin hydrolase)
- Cst6 (cystatin E/M)
- Ctsl (cathepsin L)
- Degs1 (delta 4-desaturase, sphingolipid 1)
- Dgat1 (diacylglycerol O-acyltransferase 1)
- Dmkn (dermokine)
- Dsg4 (desmoglein 4)
- Ercc2 (excision repair cross-complementing rodent repair deficiency, complementation group 2)
- Erp44 (endoplasmic reticulum protein 44)
- Foxp3 (forkhead box P3)
- Grhl3 (grainyhead like transcription factor 3)
- Hsd3b7 (hydroxy-delta-5-steroid dehydrogenase, 3 beta- and steroid delta-isomerase 7)
- Ikbkg (inhibitor of kappaB kinase gamma)
- Itgb2 (integrin beta 2)
- Keap1 (kelch-like ECH-associated protein 1)
- Krt1 (keratin 1)
- Krt10 (keratin 10)
- Krt2 (keratin 2)
- Krtap17-1 (keratin associated protein 17-1)
- Lbr (lamin B receptor)
- Ldlr (low density lipoprotein receptor)
- Lrig1 (leucine-rich repeats and immunoglobulin-like domains 1)
- Lypd6 (LY6/PLAUR domain containing 6)
- Mefv (Mediterranean fever)
- Mid2 (midline 2)
- Nfkbia (nuclear factor of kappa light polypeptide gene enhancer in B cells inhibitor, alpha)
- Nfkbiz (nuclear factor of kappa light polypeptide gene enhancer in B cells inhibitor, zeta)
- Rag1 (recombination activating 1)
- Relb (Relb proto-oncogene, NFKB subunit)
- Sack1h (scaffolding CK1 anchoring protein H)
- Scd1 (stearoyl-Coenzyme A desaturase 1)
- Sharpin (SHANK-associated RH domain interacting protein)
- Slc27a4 (solute carrier family 27 (fatty acid transporter), member 4)
- Slc39a2 (solute carrier family 39 (zinc transporter), member 2)
- Smg6 (SMG6 nonsense mediated mRNA decay factor)
- Snap29 (synaptosomal-associated protein 29)
- Spink5 (serine peptidase inhibitor, Kazal type 5)
- St14 (suppression of tumorigenicity 14 (colon carcinoma))
- Terf2ip (telomeric repeat binding factor 2, interacting protein)
- Tfap2b (transcription factor AP-2 beta)
- Tiparp (TCDD-inducible poly(ADP-ribose) polymerase)
- Trpv3 (transient receptor potential cation channel, subfamily V, member 3)
- Vrk3 (vaccinia related kinase 3)
- Xpa (xeroderma pigmentosum, complementation group A)
